plasma membrane
Dictyostelium discoideum, Gene Ontology annotations

The membrane surrounding a cell that separates the cell from its external environment. It consists of a phospholipid bilayer and associated proteins.

Identifier: GO:0005886
Synonyms: cell membrane; cellular membrane; cytoplasmic membrane; plasmalemma
Parent terms: is a membrane; part of cell periphery
Child terms with annotated genes: phagocytic cup (67); external side of plasma membrane (42); cytoplasmic side of plasma membrane (29); extrinsic component of plasma membrane (15); leading edge membrane (7); cell trailing edge membrane (5); plasma membrane region (25); plasma membrane protein complex (50)
Aspect: cellular component
Evidence codes: EXP inferred from experiment; IBA biological aspect of ancestor; IC inferred by curator; IDA direct assay; IEA electronic annotation; IGC genomic context; IMP mutant phenotype; ISS sequence or structural similarity; TAS traceable author statement

Genes annotated directly (152):
- abcB4 (ABC transporter B family protein): located in, IDA PMID:24426151
- abpC: part of, IDA PMID:15383615
- acaA (adenylate cyclase): is active in, IBA | located in, TAS PMID:15473840; IDA PMID:9168471
- acgA: is active in, IDA PMID:14718564; IBA | located in, IEA
- adcC: located in, IDA (existence overlaps response to cAMP) PMID:25143405; IDA (part of response to calcium ion; part of response to folic acid; part of response to cAMP) PMID:30209138
- amtA: is active in, IBA | located in, IEA | part of, IDA PMID:19108721
- amtB: is active in, IBA | located in, IDA PMID:19108721; IEA
- amtC: is active in, IBA | located in, IDA PMID:19108721; IEA
- ap2a1-1: located in, IDA PMID:19692567; IEA
- ap2a1-2: located in, IDA PMID:19692567; IEA
- arfA: is active in, IBA | located in, IDA PMID:21179207
- arsB: located in, IEA; IGC PMID:12456012
- cadA: is active in, IDA PMID:17057715 | located in, IEA
- carA-1: is active in, TAS PMID:15473840; IDA PMID:9168471; IBA
- carA-2: is active in, TAS PMID:15473840; IDA PMID:9168471; IBA
- carB: is active in, IBA | located in, TAS PMID:15473840
- carC: is active in, IBA | located in, TAS PMID:15473840
- carD: is active in, IBA | located in, TAS PMID:15473840
- clmA: located in, IDA PMID:17050736; IDA PMID:19692567
- cnrN: is active in, IBA | located in, IDA PMID:23555023
- corA: is active in, IDA (existence overlaps response to folic acid) PMID:23132928; IBA
- cotC: located in, TAS PMID:15261655
- cpnA: is active in, IBA | located in, IDA (existence overlaps cellular response to starvation) PMID:16343335; IDA (existence overlaps calcium-mediated signaling) PMID:30012091
- cpnB-1: is active in, IBA | located in, IDA (existence overlaps calcium-mediated signaling) PMID:30012091; IEA
- cpnB-2: is active in, IBA | located in, IDA (existence overlaps calcium-mediated signaling) PMID:30012091; IEA
- cpnC: is active in, IBA | located in, IDA (existence overlaps calcium-mediated signaling) PMID:30012091; IEA
- cpnE: is active in, IBA | located in, IDA (existence overlaps calcium-mediated signaling) PMID:30012091; IEA
- csaA: located in, IDA PMID:3934167; IEA
- ctxA: located in, IDA PMID:21710202
- dagA: is active in, IDA (existence overlaps cellular response to cAMP) PMID:16267269; IDA (existence overlaps response to folic acid) PMID:23132928; IDA (existence starts and ends during cellular response to cAMP) PMID:9778249; IBA
- DDB_G0267752: located in, IDA PMID:29444117
- DDB_G0267924: is active in, IBA | located in, ISS; IEA
- DDB_G0269934: located in, IDA PMID:32531280
- DDB_G0270284: located in, IDA PMID:35550931; IEA
- DDB_G0270932: is active in, IBA | located in, EXP PMID:20493808; IEA
- DDB_G0271806: is active in, IBA | located in, IDA (existence overlaps response to cAMP) PMID:20547830
- DDB_G0272486: located in, IDA PMID:23915312
- DDB_G0272550: is active in, IDA PMID:35267018; IBA
- DDB_G0272999: colocalizes with, IDA PMID:24520414 | is active in, IDA PMID:28011630
- DDB_G0274775: is active in, IBA | located in, IDA (existence overlaps response to cAMP) PMID:20547830
- DDB_G0279443: located in, IEA | part of, IDA PMID:22262860
- DDB_G0279649: is active in, IBA | located in, IDA PMID:23264736
- DDB_G0281669: located in, IDA PMID:22307974
- DDB_G0281803: located in, IDA PMID:23616924
- DDB_G0281809: located in, IDA (part of response to cAMP) PMID:38888895
- DDB_G0281853: part of, ISS
- DDB_G0283187: located in, EXP PMID:20493808; IEA
- DDB_G0284605 (P-type ATPase): is active in, IBA | located in, ISS
- DDB_G0284825: located in, IDA (part of response to cAMP) PMID:38888895
- DDB_G0284997: is active in, IBA | part of, IDA PMID:32531280
- DDB_G0285365: located in, IDA PMID:36546731
- DDB_G0285851: part of, IDA PMID:32531280
- DDB_G0286963: located in, IDA PMID:28847951
- DDB_G0288147: located in, IDA PMID:35362518
- DDB_G0289473: is active in, IBA | located in, ISS
- DDB_G0292622: is active in, IBA | located in, IDA PMID:20547830
- DG1105: is active in, IBA | located in, IDA (existence overlaps response to cAMP) PMID:20493808; IEA
- dhkA: is active in, IDA PMID:10373524; IBA | located in, IEA
- dymB: located in, IDA PMID:21086149
- dynE: located in, IDA PMID:17010123
- elmoE: colocalizes with, IDA PMID:22264729
- epnA: is active in, IBA | located in, IDA PMID:18827012; IDA PMID:19692567
- fadA: located in, IC PMID:10504413
- fadB: located in, IC PMID:10712614
- gbpC: located in, IMP PMID:22119747
- gbpD: is active in, IBA | located in, IDA PMID:39746985
- gefA: is active in, IDA PMID:20493808; IBA | located in, IEA
- gefB: is active in, IBA | located in, IDA PMID:39746985; IEA
- gefH: is active in, IBA | located in, IMP PMID:20493808; IEA
- gefW (RasGEF domain-containing protein): is active in, IBA | located in, IDA PMID:39746985
- gefX: located in, IDA PMID:39746985
- gp130: located in, IDA PMID:15788570
- gpaB: is active in, IDA PMID:11264536; IDA (existence overlaps response to cAMP) PMID:27044073; IDA PMID:29352733
- gpaD: located in, TAS PMID:15473840
- gpaH (G-protein subunit alpha 8): located in, IDA PMID:23665473
- gpaI: located in, IDA PMID:12176329; TAS PMID:15473840
- gpbA: is active in, IDA PMID:11264536; IDA PMID:9168471 | located in, EXP PMID:10669414; EXP PMID:11598203; EXP PMID:14517243; EXP PMID:16135826; 1 more
- gpgA (G-protein subunit gamma): located in, IDA PMID:11264536; IEA
- grlA: is active in, IBA | located in, IDA PMID:17950724; IEA
- grlB (G-protein-coupled receptor family 3 protein 2): is active in, IBA | located in, IDA PMID:23548898; IEA
- grlD: is active in, IBA | located in, TAS PMID:30785840; IEA
- grlE: is active in, IDA PMID:16527814
- grlH: is active in, IC PMID:30462573; IBA | located in, IEA
- grlJ: is active in, IBA | located in, IDA PMID:17501984; IEA
- grlL: is active in, IDA PMID:26906738; IBA | located in, IEA
- hatA: located in, IDA PMID:2914932; TAS PMID:7822284; IEA
- hatB: located in, TAS PMID:7822284; IEA
- hipA: located in, IDA PMID:17971415; IDA PMID:19692567
- iplA: located in, IDA PMID:22375061
- limE: is active in, IDA (existence overlaps response to folic acid) PMID:23132928; IBA
- lmpB: part of, IDA PMID:30054386
- myoA: is active in, IDA PMID:11058595; IDA (part of DDANAT:0000002) PMID:26801966; IBA | located in, IEA
- myoB: is active in, IBA | located in, IDA (existence overlaps chemotaxis to cAMP) PMID:11058595; IDA PMID:22367211; IEA
- myoC: is active in, IBA | located in, IEA | part of, IDA PMID:11058595
- myoD: is active in, IBA | located in, IDA PMID:11058595; IEA
- myoE (class I myosin): is active in, IBA | located in, IDA (part of response to cAMP) PMID:22296834; IDA PMID:26801966; IEA
- myoF: is active in, IBA | located in, IDA PMID:26801966; IEA
- ndkC-1: located in, IDA PMID:8389692
- ndkC-2: located in, IDA PMID:8389692
- nxnA: is active in, IBA | part of, IDA PMID:16762449; IDA PMID:7657724
- nxnB: is active in, IBA | located in, IDA PMID:16762449
- p80 (endosomal membrane protein): is active in, IDA PMID:11865029; IBA
- pakB: located in, IDA PMID:11058595; IEA
- pakC: located in, IDA (existence overlaps response to cAMP) PMID:15483055; IEA
- patA: is active in, IBA | located in, EXP PMID:7499325; IDA PMID:9885293; IEA
- patB: is active in, IDA PMID:9421912; IBA | located in, IEA
- pde4: located in, IDA PMID:16644729; IEA
- pdkA: is active in, IDA (existence starts and ends during chemotaxis to cAMP) PMID:20075071
- pdsA: located in, IDA PMID:9168471
- phdA: located in, IDA PMID:11352940
- phg1a: located in, TAS PMID:15261655
- phg1b: located in, TAS PMID:15261655
- phg1c: located in, TAS PMID:15261655
- phg2: located in, IDA PMID:15194808; IEA
- pikA: is active in, IBA | located in, IDA (existence overlaps response to cAMP) PMID:12062104
- pikB: is active in, IDA (existence overlaps response to folic acid) PMID:23132928; IBA | located in, IDA (existence overlaps response to cAMP) PMID:12062104
- pkbA: is active in, IDA PMID:15470246 | located in, IDA (existence starts and ends during adenylate cyclase-activating G protein-coupled cAMP receptor signaling pathway) PMID:10205164; IEA
- pkgB: is active in, IDA PMID:10873800 | located in, IEA
- ponA: is active in, IDA PMID:18522444; IDA PMID:3312238; IDA PMID:8432731 | located in, IEA
- ponB: located in, IDA PMID:12890554; IEA
- pppA (protein phosphatase 2A scaffold subunit): located in, IDA PMID:20493808; IEA
- pspA: is active in, IDA PMID:2850494 | located in, IEA
- pten: is active in, IBA | located in, IDA PMID:12062103; IEA
- rab5A: is active in, IBA | located in, IDA PMID:35379834; IEA
- rab7A: located in, IDA PMID:35379834
- rac1A: is active in, IDA (coincident with rgaA) PMID:39652619; IBA | located in, IEA
- rac1B: is active in, IBA | located in, IEA | part of, IDA PMID:10962483
- racC: is active in, IBA | located in, IEA | part of, IDA PMID:9168476; IDA PMID:9763450
- racE: is active in, IBA | located in, IEA | part of, IDA PMID:10816253
- racG: is active in, IDA PMID:16950926; IBA | located in, IEA
- rapA: is active in, IDA PMID:17371831; IBA | located in, IEA
- rapC: is active in, IBA | located in, TAS PMID:29614268; IEA
- rasD: is active in, IBA | located in, IDA PMID:38888895; IEA
- rasG: is active in, IDA PMID:15534002; IBA | located in, IEA
- rgaA: located in, IDA PMID:22302991
- rhgA: is active in, IBA | located in, IDA PMID:16478785; IEA
- sadA: located in, IEA | part of, IDA PMID:21441344
- sec1: is active in, IBA | located in, IDA PMID:20807800
- sibA (integrin beta A-like protein): is active in, IBA | located in, IDA PMID:22219373
- sid1: is active in, ISS
- sodC: located in, IDA PMID:18768936; IEA
- tagB: located in, TAS PMID:7744252; IEA
- tagC: is active in, TAS PMID:12456012 | located in, IEA
- tgrC1: is active in, TAS PMID:15261655 | located in, EXP PMID:11071787; EXP PMID:15561583; EXP PMID:1577768; EXP PMID:498273; 2 more
- tgrD1: located in, TAS PMID:15261655; IEA
- tor: located in, IDA PMID:26460541; IEA
- tsg101: located in, IDA (existence overlaps plasma membrane repair) PMID:30596802
- tstD: colocalizes with, IDA PMID:24867644 | located in, IEA
- vacB: part of, IDA PMID:9394012
- vamp7A: colocalizes with, IDA PMID:18634783
- vps32: located in, IDA (existence overlaps plasma membrane repair) PMID:30596802
- vps4 (AAA ATPase domain-containing protein): located in, IDA (existence overlaps plasma membrane repair) PMID:30596802

Genes annotated directly: is active in, IBA | located in, IEA (50):
- rasS (Ras GTPase)
- racB (Rho GTPase)
- DDB_G0282233 (hypothetical protein)
- rasC (Ras GTPase)
- racM (Rho GTPase)
- racQ (Rho GTPase)
- racO (Rho GTPase)
- cpnD (copine D)
- DDB_G0277515 (xanthine/uracil permease family protein)
- grlO (G-protein-coupled receptor family 3 protein 14)
- DDB_G0287325 (hypothetical protein)
- grlF (G-protein-coupled receptor family 3 protein 6)
- DDB_G0290995 (hypothetical protein)
- rheb (Ras GTPase)
- DDB_G0290313 (hypothetical protein)
- DDB_G0283991 (hypothetical protein)
- myoK (class I myosin)
- DDB_G0268862 (hypothetical protein)
- grlG (G-protein-coupled receptor family 3 protein 7)
- DDB_G0280437 (Ras GTPase)
- racH (Rho GTPase)
- racL (Rho GTPase)
- rhgB (Rh-like protein/ammonium transporter)
- DDB_G0268810 (magnesium-translocating P-type ATPase)
- racN (Rho GTPase)
- aqpA (major intrinsic protein family protein)
- rasB (Ras GTPase)
- DDB_G0277263 (hypothetical protein)
- racF2 (Rho GTPase)
- DDB_G0282939 (hypothetical protein)
- rasV (Ras GTPase)
- rapB (Ras GTPase)
- rac1C (Rho GTPase)
- rasX (Ras GTPase)
- grlC (G-protein-coupled receptor family 3 protein 3)
- grlM (G-protein-coupled receptor family 3 protein 12)
- wacA (aquaporin-like protein)
- comD (drug resistance transporter, EmrB/QacA subfamily protein)
- rasZ (Ras GTPase)
- DDB_G0269380 (P-type ATPase)
- rasY (Ras GTPase)
- DDB_G0282159 (hypothetical protein)
- racI (Rho GTPase)
- rasW (Ras GTPase)
- DDB_G0287559 (hypothetical protein)
- DDB_G0270422 (hypothetical protein)
- rasU (Ras GTPase)
- grlK (G-protein-coupled receptor family 3 protein 10)
- racJ (Rho GTPase)
- racP (Rho GTPase)

Genes annotated directly: is active in, IBA (286):
gemA, rsmK, DDB_G0272468, exoc1, DDB_G0277537, abcG1, DDB_G0287423, DDB_G0274879, DDB_G0288535, gefS, DDB_G0282287, DDB_G0276429, DDB_G0277427, DDB_G0272638, cpnF, sybB, DDB_G0270186, DDB_G0289423, DDB_G0281921, dhkI-1, DDB_G0275337, gefBB, vamp7B, arrB, frmA,
DDB_G0278629, rsmH, DDB_G0272406, frpA, DDB_G0269546, DDB_G0273811, DDB_G0281043, racF1, gefJ, rsmE-2, DDB_G0290359, DDB_G0284213, DDB_G0282311, DDB_G0269864, DDB_G0270586, DDB_G0268074, DDB_G0278507, DDB_G0282959, syn1A, DDB_G0267590, dcd2A, DDB_G0271676, xpr1, DDB_G0277667, DDB_G0289671,
DDB_G0282971, gacQ, DDB_G0276567, DDB_G0267874, DDB_G0271672, gacH, DDB_G0291263, gefL, DDB_G0277253, crlA, DDB_G0274423, enlA, rsmJ, vatB, arrA, gacFF, atp9b, DDB_G0281265, rpkA, docB, dhkH, DDB_G0291424, DDB_G0273809, gacP, DDB_G0288323,
DDB_G0283629, DDB_G0278461, abcG8, DDB_G0286891, DDB_G0274481, rsmE-1, nhe1, DDB_G0282263, elmoC, DDB_G0275287, gcA, elmoD, DDB_G0275731, gacS, DDB_G0271086, frmB, dhkK, DDB_G0281499, dhkE, DDB_G0272220, crlE, gacEE, DDB_G0291275, DDB_G0293786, cpras1,
elmoA, rsmB, DDB_G0283415, gacE, DDB_G0272544, DDB_G0267588, rsmA, abcG24, rsmF, syn1B, DDB_G0275871, arrK, cspA, DDB_G0287303, DDB_G0287301, DDB_G0272000, gefO, DDB_G0276791, ctrB, DDB_G0281515, ctrC, dhkM, DDB_G0289571, DDB_G0287833, gefR,
limD1, DDB_G0274067, zntC, abcH2, abcG12, gefQ, DDB_G0276317, crlF, gefM, DDB_G0276663, orfR1062, DDB_G0275535, docD, pikH, DDB_G0271308, DDB_G0270640, sibD, racD, DDB_G0290691, noxC, DDB_G0276375, DDB_G0287959, DDB_G0276541, DDB_G0281643, DDB_G0267776,
zntD, docC, gacW, gefI, gefE, DDB_G0275529, talB, DDB_G0277559, rsmG, abcG22, dhkF, racA, DDB_G0281401, DDB_G0273339, gacG, DDB_G0293708, gefP, docA, gefC, sybA, DDB_G0271694, DDB_G0280007, DDB_G0292478, DDB_G0280375, hspD,
gefV, DDB_G0286115, noxA, DDB_G0286003, pikG, ncstn, DDB_G0292920, DDB_G0284853, DDB_G0281049, corB, DDB_G0292190, pikF, pikC, DDB_G0274695, abcG4, DDB_G0287823, DDB_G0286681, sibB, dokA, DDB_G0289063, acbd6, sibC, DDB_G0283015, DDB_G0281513, abcG7,
gefK, DDB_G0271812, rab5B, arrE, dhkL, dhkB, fip-2, DDB_G0283439, gacT, fimA, arrJ, DDB_G0276007, DDB_G0285511, DDB_G0268704, DDB_G0289915, crlB, DDB_G0288055, DDB_G0274807, DDB_G0280015, DDB_G0271108, abcG23, DDB_G0285081, frmC, myoG, DDB_G0273735,
PIPkinA, DDB_G0273195, abcH1, fip-1, crlD, ionA, gacJJ, DDB_G0293920, DDB_G0272783, DDB_G0285545, gacJ, DDB_G0275815, gefD, itfg1, DDB_G0268384, gefY, DDB_G0281877, vasP, vinA, carmil, dcd2B, DDB_G0285299, DDB_G0270432, gefF, DDB_G0272144,
ctrA, DDB_G0288895, clc, DDB_G0279807, arrH, gefAA, abcG20, mgp1, DDB_G0275795, gacC, DDB_G0277167, crlG, grlN, crlC, nramp1, DDB_G0289909, DDB_G0290647, rsmD, DDB_G0280377, gflD, DDB_G0278773, DDB_G0274209, DDB_G0273091, DDB_G0276395, DG1112,
DDB_G0290575, DDB_G0267942, noxB, fimD, gacI, gefG, DDB_G0292412, gefN, arrF, DDB_G0287425, DDB_G0270056

Genes annotated directly: located in, ISS; IEA (7):
- cybA (flavocytochrome b small subunit)
- exoc7 (exocyst complex subunit 7)
- gphn (hypothetical protein)
- hatC (actin binding protein)
- phbB (hypothetical protein)
- psenen (gamma-secretase subunit)
- slc44a2 (solute carrier family 44 protein member 2)

Genes annotated directly: located in, IEA (99):
rab2A, rabA, ponD, rab21, DDB_G0284627, rabX, DDB_G0269046, DDB_G0285663, ptpA1-2, ponC4, GP138A, ponC1, rckA, rabS, apm2, DDB_G0285669, dia1, ponC5, rabT1, DDB_G0287763, rab11B, rabO, tagD, rabL, ponC2,
ap2s1, DDB_G0274345, DDB_G0268586, ponK, aatA, DDB_G0269590, tgrB1, DDB_G0275411, rabN1, rab4, srsA, DDB_G0268228, DDB_G0289703, GP138B, ponE, ponM, ponH, DDB_G0269748, DDB_G0291718, ponJ, DDB_G0275353, DDB_G0267504, DDB_G0273235, DDB_G0292424, rabH,
rabT2, DDB_G0273675, DDB_G0269502, DDB_G0289839, DDB_G0285665, DDB_G0278621, ponL, rab1A, tgrE1, rabM, sodB, ptpA1-1, DDB_G0285667, DDB_G0276135, ponF, pspE, rab8A, spnA, rabY, rabP, tmem184A, rabK2, DDB_G0283633, DDB_G0293704, rabJ,
rabC, rabQ, DDB_G0291392, DDB_G0270694, DDB_G0283271, cad3, rabF1-2, rab8B, rabR, kcnma1, rabG1, tmem184C, erg2, rab1D, tmem184B, ponC3, DDB_G0289891, DDB_G0291354, DDB_G0270936, rabG2, DDB_G0274975, rabF1-1, cad2, cap

Genes annotated directly: located in, ISS (11):
DDB_G0267684, DDB_G0269740, DDB_G0272052, DDB_G0274825, DDB_G0276237, DDB_G0281377, DDB_G0281967, DDB_G0283481, DDB_G0283691, DDB_G0284073, dph5

Shown not to apply (1):
- pdsA : located in, IDA PMID:19477920

Further genes annotated to more specific terms (124):
- 5NT (hypothetical protein)
- abcA11 (ABC transporter A family protein)
- abcB5 (ABC transporter B family protein)
- abcD1 (ABC transporter D family protein)
- abcD2 (ABC transporter D family protein)
- abcD3 (ABC transporter D family protein)
- abcH3 (metallophosphoesterase domain-containing protein)
- abpE-1 (actin binding protein E)
- abpE-2 (actin binding protein E)
- act1 (hypothetical protein)
- act10 (hypothetical protein)
- act11 (hypothetical protein)
- act12 (hypothetical protein)
- act13 (hypothetical protein)
- act14 (hypothetical protein)
- act15 (hypothetical protein)
- act16 (hypothetical protein)
- act17 (hypothetical protein)
- act19 (hypothetical protein)
- act2 (hypothetical protein)
- act20 (hypothetical protein)
- act21 (hypothetical protein)
- act22 (hypothetical protein)
- act24 (hypothetical protein)
- act3 (hypothetical protein)
- act4 (hypothetical protein)
- act5 (hypothetical protein)
- act6 (hypothetical protein)
- act7 (hypothetical protein)
- act8 (hypothetical protein)
- act9 (hypothetical protein)
- ada (adenosine deaminase)
- ap1b1 (adaptor-related protein complex 1, beta 1 subunit)
- aph1 (gamma-secretase subunit Aph-1)
- arcA (actin related protein 2/3 complex, 41 kDa subunit)
- arpC (actin related protein 3)
- aurK (Aurora family protein kinase)
- cbpB (calcium-binding protein)
- chcA (clathrin heavy chain)
- ChLim (LIM-type zinc finger-containing protein)
- ctxB (cortexillin II)
- DAip1 (WD40 repeat-containing protein)
- DDB_G0270858 (hypothetical protein)
- DDB_G0273033 (hypothetical protein)
- DDB_G0274041 (hypothetical protein)
- DDB_G0274805 (SH3 domain-containing protein)
- DDB_G0277777 (hypothetical protein)
- DDB_G0278393 (immunoglobulin E-set domain-containing protein)
- DDB_G0278897 (hypothetical protein)
- DDB_G0281325 (hypothetical protein)
- DDB_G0282055 (C2 domain-containing protein)
- DDB_G0282583 (hypothetical protein)
- DDB_G0284337 (hypothetical protein)
- DDB_G0284807 (EGF-like domain-containing protein)
- DDB_G0286173 (hypothetical protein)
- DDB_G0286817 (hypothetical protein)
- DDB_G0288977 (IQGAP-related protein)
- DDB_G0289561 (hypothetical protein)
- DDB_G0289747 (hypothetical protein)
- DDB_G0294557 (hypothetical protein)
- dlpA (dynamin like protein)
- dlpB (dynamin like protein)
- dymA (dynamin like protein)
- fia (actin domain-containing protein)
- forA (actin binding protein)
- forB (actin binding protein)
- forC (actin binding protein)
- forG (actin binding protein)
- gapA (IQGAP-related protein)
- gbqA (G-protein alpha subunit family protein)
- gmsA (hypothetical protein)
- gpaA (G-protein subunit alpha 1)
- gpaC (G-protein subunit alpha 3)
- gpaE (G-protein subunit alpha 5)
- gpaF (G-protein subunit alpha 6)
- gpaG (G-protein subunit alpha 7)
- gpaJ (G-protein subunit alpha 10)
- gpaK (G-protein subunit alpha 11)
- gpaL (G-protein subunit alpha 12)
- grlP (G-protein-coupled receptor family 3 protein 15)
- grlQ
- gxcM (DH domain-containing protein)
- icpA (inner centromere protein, ARK binding region family protein)
- limC (LIM-type zinc finger-containing protein)
- limF (LIM-type zinc finger-containing protein)
- mhcA (myosin II heavy chain)
- mhkC (Alpha kinase family protein)
- myoI (class VII unconventional myosin)
- nfaA (Ras GTPase activation domain-containing protein)
- ngap (C2 domain-containing protein)
- pakA (PAKA subfamily protein kinase)
- pldG (glycosylphosphatidylinositol phospholipase D)
- psenA (peptidase A22 family protein)
- psenB (peptidase A22 family protein)
- qkgA-1 (ROCO family protein kinase)
- qkgA-2 (ROCO family protein kinase)
- svkA (STE20 family protein kinase)
- talA (hypothetical protein)
- tgrA1 (immunoglobulin E-set domain-containing protein)
- tgrA2 (immunoglobulin E-set domain-containing protein)
- tgrA3 (immunoglobulin E-set domain-containing protein)
- tgrA4 (immunoglobulin E-set domain-containing protein)
- tgrA5 (immunoglobulin E-set domain-containing protein)
- tgrC2 (IPT/TIG domain-containing protein)
- tgrC3 (IPT/TIG domain-containing protein)
- tgrC4 (IPT/TIG domain-containing protein)
- tgrC5 (IPT/TIG domain-containing protein)
- tgrG1 (immunoglobulin E-set domain-containing protein)
- tgrH1 (IPT/TIG domain-containing protein)
- tgrI1 (IPT/TIG domain-containing protein)
- tgrI2 (IPT/TIG domain-containing protein)
- tgrI3 (immunoglobulin E-set domain-containing protein)
- tgrK1 (immunoglobulin E-set domain-containing protein)
- tgrK2 (immunoglobulin E-set domain-containing protein)
- tgrL1 (IPT/TIG domain-containing protein)
- tgrO1 (immunoglobulin E-set domain-containing protein)
- tgrO2 (immunoglobulin E-set domain-containing protein)
- tgrO3 (immunoglobulin E-set domain-containing protein)
- tgrO4 (immunoglobulin E-set domain-containing protein)
- tgrP1 (immunoglobulin E-set domain-containing protein)
- tgrQ1 (IPT/TIG domain-containing protein)
- tgrR1 (immunoglobulin E-set domain-containing protein)
- tgrR2 (immunoglobulin E-set domain-containing protein)
- tgrS1 (IPT/TIG domain-containing protein)
